Organism: Mus musculus
Source: Alliance of Genome Resources curated wild-type expression
Aspect: anatomical structure

Genes expressed here (5):
- Fn1 (fibronectin 1): (TS20, immunohistochemistry) PMID:10716744
- Hspg2 (perlecan (heparan sulfate proteoglycan 2)): (TS20, immunohistochemistry) PMID:10716744
- Meis2 (Meis homeobox 2): (TS23, immunohistochemistry) PMID:17729288
- Nid1 (nidogen 1): (TS20, immunohistochemistry) PMID:10716744
- Pax6 (paired box 6): (TS24, immunohistochemistry) PMID:18367164

Further genes annotated to more specific terms (193):
Ackr1, Acta1, Acta2, Adam17, Adamts1, Adamts18, Adamtsl5, Adh1, Aimp1, Amelx, Arhgef25, Arid5b, Art1, Avil, Axin2, Barx1, Barx2, Bcor, Bmp4, Bmpr1a, C2cd2, Casp3, Ccn2, Ccn5, Cdh1,
Cdh3, Chat, Col15a1, Col1a1, Col2a1, Col6a1, Cryba1, Cryba2, Crygn, Ctbp2, Ctnnb1, Cxcl12, Cxcl14, Cyp1b1, Cyp26b1, Dcc, Dct, Dkk1, Dkk2, Dlg1, Ednra, Efna1, Egfr, Egr1, Emx2,
Enpp2, Epha7, Erbb2, F11r, Fat1, Fgf10, Fgf7, Fgfr1, Fgfr2, Flg, Flrt2, Flrt3, Foxc1, Foxc2, Foxl2, Fras1, Frem1, Frem2, Frem3, Fus, Gjb2, Gli1, Gli2, Gli3, Glis1,
Gpr143, Grb7, Grhl2, Grhl3, Hck, Hdac1, Hdac2, Hdac3, Hhip, Hic1, Hsp90aa1, Hsp90ab1, Hspa8, Hspd1, Ifitm1, Itga2, Itga3, Itga5, Itga6, Itgb1, Jun, Kat6b, Kcnj14, Klf5, Krt10,
Krt14, Krt17, Krt19, Krt5, Krt6a, Krt71, Krt76, Kyat1, Lck, Lgr4, Lmo4, Loricrin, Loxl3, Lrrtm1, Lum, Madcam1, Mafb, Maob, Map3k1, Mapk1, Mapk3, Mapk8, Mir184, Mir450b, Mki67,
Mmp17, Mybpc1, Mylpf, Nbl1, Notch1, Npnt, Nr3c1, Ofcc1, Osr1, Osr2, Pam, Pdgfa, Pdgfc, Pdgfra, Penk, Phf6, Pitx3, Pou3f3, Ppp1r13l, Ppp2r2b, Pqbp1, Prrx2, Ptch1, Ptch2, Ptk7,
Rdh10, Ripk4, Rmdn3, Rock2, Runx1, Runx2, Runx3, Scrib, Sdc1, Serpinb6b, Sfn, Sfrp4, Shh, Shox2, Slit2, Slitrk6, Sox11, Sox12, Spred2, Spry1, Spry2, Spry4, Tbx18, Tbx2, Tcf7,
Tcf7l2, Tead3, Tfap2a, Tfap2b, Tgfa, Tgfb1, Tgfbi, Tgfbr2, Th, Tmem100, Tmem26, Tnni2, Tnnt3, Vangl2, Yes1, Zeb1, Zfp219, Zfp503

Structure: eye surface region
Identifier: EMAPA:35336
Parent terms: part of eye
Child terms with annotated genes: eyelid (197)
